microRNA set: platelet-derived growth factor receptor binding (GO:0005161)
Species: Homo sapiens
Database: miEAA, GO Annotations indirect mature

microRNAs (384):
hsa-miR-514b-3p, hsa-miR-940, hsa-miR-4482-5p, hsa-miR-30a-5p, hsa-let-7i-5p, hsa-miR-5196-5p, hsa-miR-6793-5p, hsa-miR-103a-3p, hsa-miR-139-3p, hsa-miR-329-3p, hsa-miR-5585-5p, hsa-miR-450a-1-3p, hsa-miR-7158-3p, hsa-miR-4451, hsa-miR-548x-3p, hsa-miR-4500, hsa-miR-125a-5p, hsa-miR-200c-3p, hsa-miR-490-3p, hsa-miR-6759-5p, hsa-miR-205-3p, hsa-miR-383-5p, hsa-miR-3179, hsa-miR-3662, hsa-miR-374b-5p,
hsa-miR-574-5p, hsa-miR-1233-5p, hsa-miR-519b-3p, hsa-miR-222-5p, hsa-miR-4478, hsa-miR-203a-5p, hsa-miR-449a, hsa-miR-328-3p, hsa-miR-3689d, hsa-miR-5011-5p, hsa-miR-101-3p, hsa-miR-24-3p, hsa-miR-383-3p, hsa-miR-548ah-3p, hsa-miR-410-3p, hsa-miR-597-5p, hsa-miR-6132, hsa-miR-32-5p, hsa-miR-149-3p, hsa-miR-6721-5p, hsa-miR-6785-5p, hsa-miR-6831-5p, hsa-miR-7-5p, hsa-miR-488-3p, hsa-miR-6794-5p,
hsa-miR-101-5p, hsa-miR-5693, hsa-miR-3929, hsa-miR-548j-3p, hsa-miR-143-3p, hsa-miR-665, hsa-miR-192-3p, hsa-miR-548au-3p, hsa-miR-5582-3p, hsa-miR-4280, hsa-miR-206, hsa-miR-6833-3p, hsa-miR-1909-3p, hsa-miR-718, hsa-miR-548am-3p, hsa-miR-503-5p, hsa-miR-6730-5p, hsa-miR-6739-5p, hsa-miR-16-1-3p, hsa-miR-26b-5p, hsa-miR-150-5p, hsa-miR-4296, hsa-miR-30b-3p, hsa-miR-4728-5p, hsa-miR-484,
hsa-miR-190a-3p, hsa-miR-21-5p, hsa-miR-6748-5p, hsa-miR-4695-5p, hsa-miR-142-3p, hsa-miR-519c-3p, hsa-miR-4667-3p, hsa-miR-4700-3p, hsa-miR-3158-3p, hsa-miR-3125, hsa-let-7g-3p, hsa-miR-4735-5p, hsa-miR-6880-5p, hsa-miR-302f, hsa-miR-6846-3p, hsa-miR-4436a, hsa-miR-17-5p, hsa-miR-338-3p, hsa-miR-4266, hsa-miR-374b-3p, hsa-miR-548c-3p, hsa-miR-4768-5p, hsa-miR-3927-3p, hsa-miR-519d-3p, hsa-miR-3122,
hsa-miR-6788-5p, hsa-miR-204-5p, hsa-miR-4770, hsa-miR-105-5p, hsa-miR-4497, hsa-miR-6510-5p, hsa-miR-330-3p, hsa-miR-376a-2-5p, hsa-miR-30e-3p, hsa-miR-224-5p, hsa-miR-630, hsa-miR-6516-3p, hsa-miR-30c-5p, hsa-miR-140-5p, hsa-miR-1277-5p, hsa-miR-296-5p, hsa-miR-27b-5p, hsa-miR-195-5p, hsa-miR-4772-3p, hsa-miR-6799-5p, hsa-miR-9-5p, hsa-miR-29a-3p, hsa-miR-375-3p, hsa-miR-130a-3p, hsa-miR-3913-5p,
hsa-miR-134-5p, hsa-miR-34a-5p, hsa-miR-6875-5p, hsa-miR-603, hsa-miR-190b-5p, hsa-miR-3126-5p, hsa-miR-548ae-3p, hsa-miR-6769b-5p, hsa-miR-4524a-5p, hsa-miR-4483, hsa-miR-6817-3p, hsa-miR-3941, hsa-miR-8075, hsa-miR-6779-5p, hsa-miR-576-5p, hsa-miR-6766-5p, hsa-miR-221-3p, hsa-miR-184, hsa-miR-7-1-3p, hsa-miR-192-5p, hsa-miR-514a-3p, hsa-miR-30a-3p, hsa-miR-767-5p, hsa-miR-92b-3p, hsa-miR-106a-5p,
hsa-miR-181d-3p, hsa-miR-2278, hsa-miR-4668-5p, hsa-miR-5582-5p, hsa-miR-3689b-3p, hsa-miR-130b-3p, hsa-miR-20b-5p, hsa-miR-1303, hsa-miR-6808-5p, hsa-miR-30c-2-3p, hsa-miR-2276-3p, hsa-miR-3149, hsa-miR-6511a-5p, hsa-miR-592, hsa-miR-4539, hsa-miR-218-5p, hsa-miR-298, hsa-miR-6873-3p, hsa-miR-98-5p, hsa-miR-15a-5p, hsa-miR-627-3p, hsa-miR-6749-3p, hsa-miR-8485, hsa-miR-4284, hsa-miR-7106-5p,
hsa-miR-6758-5p, hsa-miR-129-5p, hsa-miR-335-5p, hsa-miR-5692c, hsa-miR-146b-3p, hsa-miR-6851-5p, hsa-miR-936, hsa-miR-31-5p, hsa-miR-625-5p, hsa-miR-124-3p, hsa-miR-5681a, hsa-miR-147a, hsa-miR-6891-5p, hsa-let-7b-5p, hsa-miR-95-5p, hsa-miR-1184, hsa-miR-361-5p, hsa-miR-199a-5p, hsa-miR-3689c, hsa-miR-4672, hsa-miR-455-3p, hsa-miR-451b, hsa-miR-449b-5p, hsa-miR-5688, hsa-miR-200b-3p,
hsa-miR-146b-5p, hsa-miR-376a-5p, hsa-miR-145-5p, hsa-miR-6809-3p, hsa-miR-6513-5p, hsa-miR-93-5p, hsa-miR-186-5p, hsa-miR-1229-3p, hsa-miR-7157-5p, hsa-miR-3163, hsa-miR-526b-3p, hsa-miR-4263, hsa-miR-30c-1-3p, hsa-miR-4524b-5p, hsa-miR-6887-3p, hsa-miR-6722-3p, hsa-miR-155-5p, hsa-miR-423-3p, hsa-miR-615-3p, hsa-miR-373-3p, hsa-miR-483-5p, hsa-miR-660-3p, hsa-miR-3916, hsa-miR-5692b, hsa-miR-497-5p,
hsa-miR-4265, hsa-miR-148b-3p, hsa-miR-197-3p, hsa-miR-199a-3p, hsa-miR-34b-3p, hsa-miR-374a-5p, hsa-miR-15b-5p, hsa-miR-30d-3p, hsa-miR-7106-3p, hsa-miR-3924, hsa-miR-504-5p, hsa-let-7d-5p, hsa-miR-28-5p, hsa-miR-6867-5p, hsa-miR-126-5p, hsa-miR-3153, hsa-miR-378a-3p, hsa-miR-708-5p, hsa-miR-6873-5p, hsa-miR-205-5p, hsa-let-7a-2-3p, hsa-miR-6778-5p, hsa-miR-598-5p, hsa-miR-6885-3p, hsa-miR-650,
hsa-miR-152-3p, hsa-miR-4322, hsa-miR-649, hsa-miR-106b-5p, hsa-miR-3173-3p, hsa-miR-7-2-3p, hsa-miR-34c-5p, hsa-miR-1273h-5p, hsa-miR-4753-3p, hsa-miR-4768-3p, hsa-miR-363-5p, hsa-miR-1295b-5p, hsa-miR-4726-5p, hsa-miR-141-5p, hsa-miR-4687-3p, hsa-miR-6870-3p, hsa-miR-1-5p, hsa-miR-485-5p, hsa-miR-190a-5p, hsa-miR-302d-3p, hsa-miR-29c-3p, hsa-miR-6771-5p, hsa-miR-4716-3p, hsa-miR-126-3p, hsa-miR-148a-3p,
hsa-miR-125a-3p, hsa-miR-7847-3p, hsa-miR-548aq-3p, hsa-miR-3688-5p, hsa-miR-4719, hsa-miR-887-5p, hsa-miR-5692a, hsa-miR-519a-3p, hsa-miR-5193, hsa-miR-424-5p, hsa-miR-219b-3p, hsa-miR-215-5p, hsa-miR-203a-3p, hsa-miR-495-3p, hsa-miR-6079, hsa-miR-6832-5p, hsa-miR-6756-5p, hsa-miR-3202, hsa-miR-670-5p, hsa-miR-5694, hsa-miR-1910-3p, hsa-miR-130b-5p, hsa-let-7c-5p, hsa-miR-6871-3p, hsa-miR-4640-5p,
hsa-miR-6088, hsa-miR-16-5p, hsa-miR-362-3p, hsa-miR-1252-3p, hsa-miR-5682, hsa-miR-4310, hsa-miR-1-3p, hsa-miR-20a-5p, hsa-miR-646, hsa-miR-429, hsa-miR-1827, hsa-miR-107, hsa-miR-330-5p, hsa-miR-185-5p, hsa-miR-7853-5p, hsa-miR-3689a-3p, hsa-miR-3612, hsa-miR-5000-3p, hsa-miR-181a-5p, hsa-miR-628-5p, hsa-let-7f-5p, hsa-miR-7110-3p, hsa-miR-544a, hsa-miR-505-3p, hsa-miR-6780a-5p,
hsa-let-7e-5p, hsa-miR-4722-5p, hsa-miR-27a-5p, hsa-miR-1291, hsa-let-7g-5p, hsa-miR-4747-5p, hsa-miR-511-3p, hsa-miR-4649-3p, hsa-miR-3646, hsa-miR-297, hsa-miR-6895-5p, hsa-miR-6893-5p, hsa-miR-26a-5p, hsa-miR-6768-5p, hsa-miR-6745, hsa-miR-520h, hsa-miR-3130-5p, hsa-miR-6883-5p, hsa-miR-299-3p, hsa-miR-548aj-3p, hsa-miR-567, hsa-miR-486-3p, hsa-miR-1293, hsa-miR-6089, hsa-miR-6836-5p,
hsa-miR-6746-5p, hsa-miR-4533, hsa-miR-372-3p, hsa-miR-942-3p, hsa-miR-3139, hsa-miR-122b-5p, hsa-miR-1912-3p, hsa-miR-891a-3p, hsa-miR-4458, hsa-miR-568, hsa-miR-6769a-5p, hsa-miR-4680-5p, hsa-miR-6733-5p, hsa-miR-520g-3p, hsa-miR-6501-3p, hsa-miR-17-3p, hsa-miR-6859-5p, hsa-miR-29b-3p, hsa-miR-7160-5p, hsa-miR-6838-5p, hsa-miR-133a-3p, hsa-miR-5007-5p, hsa-miR-6884-5p, hsa-miR-92a-3p, hsa-miR-183-5p,
hsa-miR-4455, hsa-miR-4789-5p, hsa-let-7a-5p, hsa-miR-320a-3p, hsa-miR-3065-3p, hsa-miR-30b-5p, hsa-miR-7977, hsa-miR-6856-5p, hsa-miR-369-3p
